Organism: Schizosaccharomyces pombe
Source: Gene Ontology annotations
Aspect: cellular component
Evidence codes: IDA direct assay; IEA electronic annotation

Genes annotated directly (4):
- gas1 (1,3-beta-glucanosyltransferase Gas1): located in, IEA
- eng1: is active in, IDA PMID:20852022
- bgs4: is active in, IDA PMID:24165938
- gas2 (1,3-beta-glucanosyltransferase Gas2): located in, IEA

GO term: primary cell septum
A cell septum that forms following nuclear division.
Identifier: GO:0000936
Parent terms: is a division septum
